Set: Decreased Skeletal Muscle Cell Glucose Uptake MP:0031618
Species: Mus musculus
Database: Enrichr library MGI Mammalian Phenotype Level 4 2024
Set type: genes associated with a phenotype
Resource: http://www.informatics.jax.org/

Genes (20):
Akt2, Ank2, Arfgef3, Ceacam1, Cebpa, Col5a3, Cpt1c, Enho, INS, Lipe, Pparg, Ppp1r3a, Ppp1r3c, Prkaa1, Prkaa2, Prkab2, Rtn2, Cd36, Slc2a4, Tbc1d4
